Organism: Xenopus tropicalis
Source: Alliance of Genome Resources disease annotations
Evidence codes: IEA electronic annotation

Associated genes (1):
- trpc3 (transient receptor potential cation channel, subfamily C, member 3): implicated via orthology, IEA based on TRPC3 (Hsa)

Disease: cerebellar ataxia type 41
An autosomal dominant cerebellar ataxia that has material basis in heterozygous mutation in the TRPC3 gene on chromosome 4q27.
Identifier: DOID:0111744
Synonyms: SCA41; spinocerebellar ataxia 41; SPINOCEREBELLAR ATAXIA TYPE 41; TRPC3-RELATED CONDITION
Parent terms: is a autosomal dominant cerebellar ataxia
